SKLU1
Homo sapiens, Harmonizome dataset CCLE Cell Line Gene Expression Profiles

Non-small cell lung cancer cell line. (BRENDA Tissue and Enzyme Source Ontology, BTO_0003029)

Set type: cell line
Association: gene-cell line associations by differential expression of gene across cell lines
Measurement: gene expression by microarray

High expression (218):
HM13, CCDC85B, BCL2L1, RRP36, CDCA3, FAM225A, IFT46, TROAP, REG1CP, NDUFA12, GPR68, SNHG11, MEA1, PRR7, HELQ, TGM2, PML, FKBP1A, CMTR1, MC2R, LOC100506827, WNT5B, AVEN, ATF7IP, CDK15,
PTTG3P, KDM4D, MBL1P, SPDL1, DCTD, ADRA2B, LINC01465, SLC15A3, DRAP1, PRDM5, FMNL3, MDGA1, RAB3IL1, CIRBP-AS1, POLR1C, CCN4, C1QTNF2, IRF1, TAS2R3, FOXM1, CC2D2A, MRPL51, MRPS10, POLE4, TIMM10,
MBLAC1, PRIMPOL, STRA6, AKAP3, DYRK4, CTRC, HHIPL2, LRRC56, SACK1D, GPR135, MAP3K14, PHF1, TIMM9, WDFY3, PRSS37, G0S2, RGS3, MSX1, MOK, PCDHB6, RBM12B-AS1, RNF216, GBP1P1, GTF2F1, TREML3P,
DBF4B, RRP1, PWWP2A, NELFE, APBA3, SCLT1, PRKAG3, TSSC4, RITA1, PTTG1, FBXO32, BLOC1S1, KRT82, CSF1, SRD5A2, SMIM29, TAP2, C11orf68, CBR3, IFI35, FIBP, JADE1, CZIB, COPS6, EHD1,
CRADD, SDAD1, SCAMP4, MYL2, BNIP1, DDX41, FAM174C, NAV3, POLR2L, LACTB, CCDC107, CENPA, ARFRP1, SRY, IQCF6, RING1, POLR2E, CNTN5, PSMB8, BYSL, NEK1, UQCC2, EVA1B, DPY19L2, GBP5,
SLC17A2, LOC440028, CR1L, MED19, RXYLT1, HDX, PEX39, PSMB9, KRT10-AS1, RTL9, QTRT1, INCENP, MUSK, GDF3, FZR1, TRIM55, VPS52, MTCH1, PATL1, RALY, NUDT6, ERAL1, MED20, YIPF3, SAA3P,
NABP2, NUDT9, PRC1, AKR1E2, LOXL1, TAPBPL, CLPS, CCHCR1, UFSP2, LOC284294, RAB24, LOC100505985, COPS7A, OR2J2, MCFD2, LOC100505978, TALDO1, MRPS18C, EID3, RGR, DLL4, GSC, SIX1, RNASEH2C, TJAP1,
NDUFV3, GPAT3, RACGAP1, BOD1, CDC5L, CCNB2, TG, GET3, TCHP, MYBPH, ME3, DHX58, SERPINA2, C19orf53, SAMD9L, TMCO4, FTL, AGAP2, TBX6, BRMS1, TIMM13, CPXCR1, PRKAG1, PCDHGB5, LMAN1L,
CENPS, SHARPIN, RALGAPB, ADGRE1, CUEDC1, CSF1R, CYREN, SLC12A3, PSMC3, USP29, MAP4K4, FAM167A, MRPL1, RHNO1, XAF1, CELA2A, KNSTRN, NKX3-1

Low expression (138):
GOLPH3, MTMR12, HMGCR, C5orf22, RIMOC1, XCL1, MON1B, KEAP1, FAM151A, CERT1, IZUMO1, LINC01587, TSPYL1, MARCHF5, HMGCS1, ACAT2, ATG10, RICTOR, FAM8A1, DNAJC21, FAM20B, IGLV3-19, MARCHF6, DCPH1, PGBD3,
PARD6B, DHFR2, ZCCHC9, SUB1, TARS1, SHPRH, SYN1, INTS3, SCAMP1, TSPAN14, PRKAA1, ADIPOR1, ACAP2, LRP5L, SLC30A5, KGD4, B4GALT3, NADK2, CASP9, PPP1R2, CHUK, ANKRA2, GK5, RNF166, SNX4,
SHOC2, NIPBL, LOC100506999, YJEFN3, BARX1, ZMAT3, TTC28-AS1, ZFYVE27, MTMR3, DROSHA, IVNS1ABP, SIAH3, ARMH3, PLCXD1, TMEM267, GABARAPL2, USP6, HSPB6, LENG8, OSBPL2, ZBTB35, TMEM167A, LOC100506548, FUBP3, PDZD8,
SLC15A4, TLE3, IFNGR1, PARG, SGCZ, MNT, ZUP1, ANGPTL3, MOAP1, PDK1, EEF2K, GFM2, PRKCI, FBXO46, CASC15, RAD1, FBRSL1, RNF168, FAM187B, EPS15, ARID1A, HBS1L, PARP11, LMBRD1, ETFB,
MAP3K20-AS1, RXFP1, SESN1, OR10H1, NCOA7, KRTAP9-3, DGCR2, LCLAT1, RANBP9, PRSS8, BRD1, MIEF2, FAM117B, SIRT5, ASB15, ALDH18A1, ZNF765, USP31, CYB5R4, BCL9, DDX59, GEMIN8, UFL1, CCDC28A, REV3L,
BRIX1, UBXN2B, SENP2, FBXW4P1, KIF2A, EAF1, SEC23B, SMG7-AS1, ANXA7, ELP1, EMX2, CYP4Z2P, LMBRD2
